Organism: Homo sapiens
Source: Harmonizome dataset Tabula Sapiens Gene-Cell Associations
Set type: cell type
Association: gene-cell type associations by differential expression of gene across cell types
Measurement: gene expression by RNA-seq

Genes (100):
CCL17 IDO2 ENTHD1 EBI3 IDO1 TVP23A CCL22 CENPF FSCN1 GPR157 TOP2A LAMP3 TTN ENO3 ACY3 SPIB MYOM1 FXYD2 CSTB SLC8A1 TNNT2 RAB11FIP3 RASGRF1 NAV1 APOC1
MLLT11 MKI67 CRYZ KIF26B ACP5 CCDC28B DOK4 PFKP AKR1B1 EMC10 CCL18 CSTA CACNB2 ALPK3 UPB1 LPCAT1 PKP2 WNT5B LRRK2 CRYL1 GCHFR DUSP4 FADS2 RAMP1 ADAM12
PPP1R12B STRIP2 C1QB FDX1 IL22RA2 HOPX MDH1 DUOX1 DACT3 SC5D SLC16A9 TNNI1 LAD1 LYPD3 PDLIM5 HLA-DQB2 DENND5B CENPE TNFAIP6 HILPDA EFNB3 CCDC141 CXCL1 DNAJC5B CHIT1
KIF14 TENM3 FASN FTL ITIH1 TESC CKM CTSH RNF208 PROC S100A9 APOE TRIM24 RIMKLA SEC61A2 C1QA MFSD2A SUCLG1 MYH10 SLC16A1 CD83 SIPA1L2 QDPR TPMT RORB

Gene set: Lymph_Node-mature conventional dendritic cell
mature conventional dendritic cell from lymph node associated with CL_0000841 (Tabula Sapiens)
